Organism: Saccharomyces cerevisiae S288C
Source: Saccharomyces Genome Database phenotype annotations

Genes whose perturbation gives this phenotype (2):
- EEB1: null, classical genetics, decreases in the formation of medium-chain fatty acid ethyl esters: ethyl butanoate (36%), ethyl hex PMID:16361250
- EHT1: null, classical genetics, minor decreases in the formation of medium-chain fatty acid ethyl esters: ethyl hexanoate (36%) and  PMID:16361250

Phenotype: chemical compound accumulation: decreased (fatty acid ethyl ester)
Parent terms: is a chemical compound accumulation: decreased
